# phospholipid translocation

Organism: Gallus gallus
Source: Gene Ontology annotations
Aspect: biological process
Evidence codes: IBA biological aspect of ancestor; IEA electronic annotation

The movement of a phospholipid molecule from one leaflet of a membrane bilayer to the opposite leaflet.

Genes annotated directly (3):
- ATP11C (ATPase phospholipid transporting 11C): involved in, IBA; IEA
- ATP8B1 (ATPase phospholipid transporting 8B1): involved in, IBA; IEA
- CDC50A (cell division cycle 50 P4-ATPase accessory subunit A): involved in, IBA; IEA

Genes annotated directly: involved in, IBA (14):
- ANO3 (anoctamin 3)
- ANO4 (anoctamin 4)
- ATP10A (ATPase phospholipid transporting 10A (putative))
- ATP10B (ATPase phospholipid transporting 10B (putative))
- ATP10D (ATPase phospholipid transporting 10D (putative))
- ATP11A (ATPase phospholipid transporting 11A)
- ATP11B (ATPase phospholipid transporting 11B (putative))
- ATP8A1 (ATPase phospholipid transporting 8A1)
- ATP8A2 (ATPase phospholipid transporting 8A2)
- ATP8B2 (ATPase phospholipid transporting 8B2)
- ATP8B3 (ATPase phospholipid transporting 8B3)
- ATP8B4 (ATPase phospholipid transporting 8B4 (putative))
- ATP9A (ATPase phospholipid transporting 9A (putative))
- ATP9B (ATPase phospholipid transporting 9B (putative))

Genes annotated directly: involved in, IEA (7):
VDAC2, ABCA4, ABCA1, ANO6, ABCB1, ABCB1LA, ABCC1

Further genes annotated to more specific terms (18):
- TRPC5 (transient receptor potential cation channel subfamily C member 5)
- TMEM63B (transmembrane protein 63B)
- ATG9A (autophagy related 9A)
- XKR4 (XK related 4)
- ANO9 (anoctamin 9)
- SERINC2 (serine incorporator 2)
- PLSCR5 (phospholipid scramblase family member 5)
- LOC107055991 (autophagy-related protein 9A-like)
- SERINC3 (serine incorporator 3)
- XKR8 (XK related 8)
- XKR7 (XK related 7)
- P2RX7 (purinergic receptor P2X 7)
- CLPTM1L (CLPTM1 like)
- TMEM41B (transmembrane protein 41B)
- MFSD2A (major facilitator superfamily domain containing 2A)
- XKR6 (XK related 6)
- VMP1 (vacuole membrane protein 1)
- PLSCR1 (phospholipid scramblase 1)

Identifier: GO:0045332
Parent terms: is a phospholipid transport; is a lipid translocation
Child terms with annotated genes: plasma membrane phospholipid scrambling (21); lysophospholipid translocation (1); aminophospholipid translocation (4)
